tRNA 5-taurinomethyluridine synthase activity
Drosophila melanogaster, Gene Ontology annotations

Catalysis of the reaction: 5,10-methylenetetrahydrofolate + taurine + GTP + H2O + uridine34 in tRNA + A = 7,8-dihydrofolate + GDP + phosphate + 5-taurinomethyluridine34 in tRNA + H+ + AH2.

Identifier: GO:0160236
Parent terms: is a transferase activity; is a catalytic activity, acting on a tRNA
Aspect: molecular function
Evidence codes: IBA biological aspect of ancestor; ISS sequence or structural similarity

Genes annotated directly (1):
- CG4610 (uncharacterized protein): contributes to, ISS; IBA
